GO term: negative regulation of interleukin-34 production
Species: Rattus norvegicus
Database: Gene Ontology annotations
Description: Any process that stops, prevents or reduces the frequency, rate or extent of interleukin-34 production.
Identifier: GO:0150159
Parent terms: is a negative regulation of cytokine production; is a regulation of interleukin-34 production
Regulates: negatively regulates interleukin-34 production
Aspect: biological process
Evidence codes: ISO sequence orthology

Genes annotated directly (2):
- Mir28 (microRNA 28): involved in, ISO
- Mir31 (microRNA 31): involved in, ISO
